# SLC15A1

Organism: Homo sapiens
Source: Harmonizome dataset Pathway Commons Protein-Protein Interactions
Set type: interacting protein
Association: protein-protein associations from low-throughput or high-throughput protein-protein interaction data
Measurement: association by data aggregation

solute carrier family 15 (oligopeptide transporter), member 1. This gene encodes an intestinal hydrogen peptide cotransporter that is a member of the solute carrier family 15. The encoded protein is localized to the brush border membrane of the intestinal epithelium and mediates the uptake of di- and tripeptides from the lumen into the enterocytes. This protein plays an important role in the uptake and digestion of dietary proteins. This protein also facilitates the absorption of numerous peptidomimetic drugs. [provided by RefSeq, Apr 2010] (NCBI Entrez Gene Database, 6564)

Genes (1):
NHERF4

Link: http://www.ncbi.nlm.nih.gov/gene/6564
